Organism: Homo sapiens
Source: Harmonizome dataset HPO Gene-Disease Associations
Set type: phenotype
Association: gene-phenotype associations by mapping disease genes to disease phenotypes
Measurement: association by data aggregation

Genes (178):
SPTAN1, AARS2, MT-TH, MT-ND4, MT-ND5, GLYCTK, DISC2, NOTCH1, SNRPN, MYH3, RTTN, PEX26, GMPPB, DOLK, PEX12, POMT2, TYROBP, ASPA, MT-ND6, OCA2, ARFGEF2, SH3TC2, GALC, GCK, DOCK7,
SCN2A, TSC2, ASAH1, ALDH7A1, MT-CO3, ADRA2B, COL4A1, MT-ND1, NFIX, CYFIP1, ACOX1, MFSD8, CYP27A1, SLC12A6, HCFC1, DIAPH3, MED17, STXBP1, SHH, SLC6A19, ERMARD, FARS2, UPB1, ALG3, YWHAE,
PRODH, OCRL, UBE3A, SIM1, PIGT, PEX5, SLC2A3, NLGN4X, CACNA1A, PRDM16, ASNS, BCS1L, MECP2, MCOLN1, SZT2, SETBP1, EPG5, RMRP, LAMB2, TREM2, TSC1, MT-CO1, CLN8, PEX14, NOTCH3,
KDM6A, SNIP1, IER3IP1, SLC2A1, PEX10, PEX16, SKI, AIMP1, PHF6, FKTN, PRICKLE2, DPM1, ST3GAL3, KRAS, PAFAH1B1, PHGDH, GNAO1, LARGE1, ABCC8, EOGT, AASS, MT-CO2, NECTIN1, PEX13, INS,
CREBBP, NTNG1, RBPJ, GABRD, ARG1, ERCC1, ARX, SLC35A2, MT-TQ, SOX10, ABCA5, BRAF, ATP1A2, KCNMA1, MTMR2, CHD2, MT-TF, RAI1, FLII, TUBB2A, KCNAB2, MAP2K1, PRRT2, FOXG1, MT-TW,
B3GALNT2, GRN, SH2B1, POMT1, CNTN2, PLCB1, HRAS, MT-TS1, PEX1, OTOF, LAMC3, MAP2K2, PEX2, ANKRD11, PEX11B, NSD1, EDNRB, SCN1A, ARHGAP31, NDRG1, ALDH5A1, PCK1, PEX19, ERCC8, OPA1,
NDP, SIX3, EMX2, ERCC6, CDKL5, MT-TL1, PPT1, GRIN2B, DOCK6, PIGA, NEU1, MT-TS2, SYNGAP1, KMT2D, MPST, GRIN2A, HIC1, FKRP, PEX6, NF1, PEX3, ASL, ATP10A, KCNJ11, NEXMIF,
ROGDI, HTT, POMGNT1

Gene list: abnormality of central nervous system electrophysiology
Link: http://compbio.charite.de/hpoweb/showterm?id=HP:0030178
